Organism: Homo sapiens
Source: Enrichr library HuBMAP ASCTplusB augmented 2022
Set type: marker genes of a cell type
Resource: https://hubmapconsortium.github.io/ccf-asct-reporter/

Genes (102):
ZNF831, KLRK1, TRDC, SCML4, SLAMF6, TBX21, IFIT3, ICOS, THEMIS, CCL5, NCR3, BCL11B, GZMK, PTPRCAP, TTC16, FCMR, LEF1, KLRB1, GZMA, TCF7, CD6, EOMES, IL32, CD2, SPON2,
CD27, CLIC3, FLT3LG, SEPTIN1, KLRF1, FCRL3, CD28, PVRIG, CD3G, TIGIT, GZMH, SH2D2A, CST7, LCK, KLRD1, SH2D1A, ADGRG1, ZNF683, LTB, FASLG, CX3CR1, GNLY, GIMAP1, LBH, TRAC,
GZMM, FGFBP2, TRBC1, FGD3, PRF1, SH2D1B, MAL, JAKMIP1, GZMB, AKNA, CTSW, TBC1D10C, ADGRG5, PYHIN1, FCRL6, GRAP2, IKZF3, CD8B, BTN3A1, RAB37, HOPX, CD160, S1PR5, NKG7, CD7,
ITK, CD247, CD8A, TMEM204, SAMD3, SIRPG, PLAAT4, CD96, CD3E, TRGC2, TRAT1, NLRC3, SPOCK2, CD5, ZAP70, PCED1B, IL2RB, GIMAP5, CD3D, IL12RB1, ZBP1, PRR5L, TRBC2, SKAP1, UBASH3A,
PTGDR, SLA2

Gene list: Effector Memory CD8-positive, Alpha-Beta T Cell, Terminally differentiated - Blood
